Organism: Mus musculus
Source: miEAA, miRTarBase mature

microRNAs (3):
- mmu-miR-186-5p
- mmu-miR-5101
- mmu-miR-669b-5p

microRNA set: Rprd2
